microRNA set: NADK2
Species: Homo sapiens
Database: miEAA, NPInter mature

microRNAs (33):
- hsa-miR-1224-3p
- hsa-miR-142-3p
- hsa-miR-146a-3p
- hsa-miR-146b-5p
- hsa-miR-183-3p
- hsa-miR-186-3p
- hsa-miR-205-5p
- hsa-miR-216a-3p
- hsa-miR-25-3p
- hsa-miR-29a-5p
- hsa-miR-29b-2-5p
- hsa-miR-3129-5p
- hsa-miR-324-3p
- hsa-miR-326
- hsa-miR-330-3p
- hsa-miR-362-5p
- hsa-miR-363-5p
- hsa-miR-367-3p
- hsa-miR-371a-3p
- hsa-miR-382-5p
- hsa-miR-433-3p
- hsa-miR-452-3p
- hsa-miR-4644
- hsa-miR-4676-3p
- hsa-miR-487a-3p
- hsa-miR-500b-5p
- hsa-miR-5590-3p
- hsa-miR-7-2-3p
- hsa-miR-7153-5p
- hsa-miR-877-3p
- hsa-miR-892c-3p
- hsa-miR-92a-1-5p
- hsa-miR-92b-3p
